Organism: Mus musculus
Source: miEAA, miRTarBase mature

microRNAs (1):
- mmu-miR-340-5p

microRNA set: Ephb4
